# normal histone H2A phosphorylation during cellular response to ionizing radiation

Organism: Schizosaccharomyces pombe
Source: PomBase single-locus phenotype annotations

A cellular process phenotype observed in the vegetative growth phase of the life cycle in which histone H2A phosphorylation is normal during a cellular response to ionizing radiation. All histone H2A phosphorylation may be assayed, or phosphorylation of specific sites on histone H2A may be measured.

Genes whose perturbation gives this phenotype (1):
- mre11 (Mre11 nuclease): mre11-D65N (amino_acid_mutation, Not assayed or wild type, Western blot assay) PMID:21098122

Identifier: FYPO:0005954
Synonyms: normal histone H2A phosphorylation during cellular response to ionizing radiation during vegetative growth
Parent terms: is a normal histone H2A phosphorylation during vegetative growth
